Disease: spermatogenic failure 37
Species: Danio rerio
Database: Alliance of Genome Resources disease annotations
Description: A spermatogenic failure characterized by multiple morphologic abnormalities of the flagella, asthenoteratozoospermia, and infertility that has material basis in homozygous or compound heterozygous mutation in the TTC21A gene on chromosome 3p22.2.
Identifier: DOID:0111927
Synonyms: SPGF37
Parent terms: is a autosomal recessive disease; is a spermatogenic failure
Evidence codes: IEA electronic annotation

Associated genes (1):
- ttc21a (tetratricopeptide repeat domain 21A): implicated via orthology, IEA based on TTC21A (Hsa)
